Organism: Homo sapiens
Source: miEAA, miRTarBase mature

microRNAs (1):
- hsa-miR-8069

microRNA set: ZSCAN9
